Organism: Homo sapiens
Source: Human Phenotype Ontology gene annotations

Genes with this phenotype in their diseases (3):
- PORCN (porcupine O-acyltransferase): focal dermal hypoplasia (OMIM:305600)
- BMPR1A (bone morphogenetic protein receptor type 1A): Juvenile polyposis of infancy (ORPHA:79076, occasional)
- PTEN (phosphatase and tensin homolog): Juvenile polyposis of infancy (ORPHA:79076, occasional)

Phenotype: Midclavicular hypoplasia
Underdevelopment of the middle portion of the clavicle.
Identifier: HP:0006608
Synonyms: Underdeveloped middle portion of the collarbone
Parent terms: is a Short clavicles
